Relations of Homo sapiens ZNF22 in MSigDB transcription factor motif sets, through Pathway Commons

ZNF22 has its expression controlled by ELK1; ETS1; GABPA; GABPB1; GABPB2; HNF1A.